principal sensory nucleus of trigeminal nerve development
Macaca mulatta, Gene Ontology annotations

The process whose specific outcome is the progression of the pontine nucleus over time, from its formation to the mature structure.

Identifier: GO:0021740
Parent terms: is a trigeminal sensory nucleus development
Aspect: biological process
Evidence codes: IEA electronic annotation

Genes annotated directly (1):
- NFIB (nuclear factor I B): involved in, IEA
